Organism: Homo sapiens
Source: Enrichr library Rummagene signatures
Set type: gene sets mined from supplementary tables of open-access papers
Resource: https://rummagene.com/

Labelled up (66):
CDKL4 MAMDC2 CDH2 FZD7 MLLT3 GCLC CHKA HS6ST2 PLAGL1 ELAVL2 GADD45A NABP1 AKAP9 EN2 TRIM44 CNNM2 ZNF260 NCOA2 KMT5C GDAP1 IGFBP3 MYBL1 MEX3A FZD5 GNAI1
LHX2 LRRC2 INA SEPTIN6 RASL11B EHBP1 RAF1 LMO4 GSPT2 DYRK2 SLC25A30 SH3RF1 PPP2R5C ID2 SBK1 TXNRD1 ARRDC2 SPRY4 EPHB3 PDK1 HM13 ATP1B1 RASGEF1B ETV1 B4GALT5
CDK9 BFSP1 CEP55 INSM1 NR6A1 DST EIF4E3 ARID5B STIM1 IL7 TACR3 LCMT2 PPP1R16B ELMO1 EFNB1 DCUN1D5

Gene list: PMC3564263-msb201265-s14.xls-Nanog Up-PMAIP1
Study: PMC3564263
